Organism: Drosophila melanogaster
Source: Alliance of Genome Resources curated wild-type expression

Genes expressed here (1):
- fru (fruitless): (adult stage, in situ reporter) PMID:38295797

Structure: adult fruitless dMS10 neuron
Adult fruitless neuron with its cell body located in the dorsolateral mesothoracic neuromere (Lillvis et al., 2024). It arborizes bilaterally in the mesothoracic neuromere (Lillvis et al., 2024). There is one of these cells per hemisphere (Lillvis et al., 2024).
Identifier: FBbt:00053049
Synonyms: fru-dMS10
Parent terms: is a mesothoracic neuron; is a fruitless expressing neuron; is a adult VNC neuron
